Organism: Mus musculus
Source: Enrichr library MGI Mammalian Phenotype Level 4 2024
Set type: genes associated with a phenotype
Resource: http://www.informatics.jax.org/

Genes (10):
Apc, Cdx2, Mcm2, Ppard, Prkdc, Pten, Smad4, Stk11, THUMPD3-AS1, Trp53

Set: Intestine Polyps MP:0008011
